# Lasamide

Organism: Homo sapiens
Source: Probes & Drugs

Targets (13):
- CA1 (carbonic anhydrase 1): biochemical pActivity 6.37
- CA12 (carbonic anhydrase 12): biochemical pActivity 8.12
- CA13 (carbonic anhydrase 13): biochemical pActivity 7.75
- CA14 (carbonic anhydrase 14): biochemical pActivity 7.92
- CA2 (carbonic anhydrase 2): biochemical pActivity 6.48
- CA3 (carbonic anhydrase 3): biochemical pActivity 6.52
- CA4 (carbonic anhydrase 4): biochemical pActivity 8.72
- CA5A (carbonic anhydrase 5A): biochemical pActivity 7.38
- CA5B (carbonic anhydrase 5B): biochemical pActivity 7.85
- CA6 (carbonic anhydrase 6): biochemical pActivity 8.0
- CA7 (carbonic anhydrase 7): biochemical pActivity 8.18
- CA9 (carbonic anhydrase 9): biochemical pActivity 8.59; cellular pActivity 7.7
- CISD1 (CDGSH iron sulfur domain 1): biochemical pActivity 4.34
